Disease: adermatoglyphia
Species: Saccharomyces cerevisiae S288C
Database: Alliance of Genome Resources disease annotations
Description: A skin disease characterized by lack of epidermal ridges on the fingers, toes, palms and soles that has material basis in heterozygous mutation in the SMARCAD1 gene on chromosome 4q22.3.
Identifier: DOID:0111357
Synonyms: absence of fingerprints; ADERM; ADG; congenital absence of fingerprints; immigration delay disease; isolated congenital adermatoglyphia
Parent terms: is a autosomal dominant disease; is a Genetic Skin Diseases
Evidence codes: IEA electronic annotation

Associated genes (1):
- FUN30 (DNA-dependent ATPase FUN30): implicated via orthology, IEA based on SMARCAD1 (Hsa)
